Organism: Caenorhabditis elegans
Source: WormEnrichr library GO Cellular Component 2018
Set type: genes annotated to a Gene Ontology cellular component

Genes (19):
- prx-1 (Peroxisomal ATPase PEX1)
- C17C3.3 (Acyl-coenzyme A thioesterase 8)
- acl-7 (Phospholipid/glycerol acyltransferase domain-containing protein)
- acox-1.1 (Acyl-coenzyme A oxidase acox-1.1)
- prx-14 (Peroxisomal membrane protein PEX14)
- R13H4.6 (Lon proteolytic domain-containing protein)
- C37H5.13 (Acetyltransferase;Acyl-coenzyme A thioesterase 8;RRM_2 domain-containing protein)
- maoc-1 (MaoC-like domain-containing protein)
- prx-6 (Peroxisomal ATPase PEX1)
- prx-5 (TPR_REGION domain-containing protein)
- lonp-2 (Lon protease homolog 2, peroxisomal)
- C17C3.1 (Acyl-coenzyme A thioesterase 8)
- hmgr-1 (3-hydroxy-3-methylglutaryl coenzyme A reductase)
- D2021.4 (Acyl-CoA thioesterase-like C-terminal domain-containing protein;HotDog ACOT-type domain-containing protein)
- Y87G2A.2 (Acyl-coenzyme A thioesterase 8)
- prx-13 (Peroxisomal membrane protein PEX13)
- F46F5.5 (Lon proteolytic domain-containing protein)
- F25E2.3 (Acyl-CoA thioesterase II)
- C32D5.11 (RING-type domain-containing protein)

Gene set: peroxisomal part (GO:0044439)
